# Wtap (WT1 associating protein)

Organism: Mus musculus
Source: ChIP-Atlas target genes
Method: ChIP-seq peaks within 1 kb of the transcription start site, averaged over public experiments; at most 1,000 genes are listed

Genes ranked by mean peak score (115):
Taf7, Zfp433, Gm32687, Spen, H2bc4, H2ac6, Tasor2, H2bc6, Dynlt2a2, Dynlt2a3, Ermardl2, Tcte3, Ermardl1, Ythdf2, Per3, H1f3, Stat3, Lratd2, H1f4, Pigm, Casp8ap2, Rbck1, H2bc8, H2ac8, Rbm15b,
Akap11, Tcf12, Zfp748, Elob, Stat1, Ermard, Dbp, Khdrbs1, Yipf2, Timm29, Cox7a2, Hjurp, A730008H23Rik, Tef, Kdm5c, Zfp341, Ergic3, Donson, 6430550D23Rik, Tmem39a, Vamp4, Mob4, Cry1, Txnl4a, Naa12,
Per2, Nip7, Cog8, Zfp113, Sfpq, Pbdc1, Rab24, Prelid1, Atxn1l, Zfp58, Scamp3, Cisd2, H2bc24, H2bc23, H2ac24, H2ac23, Amdhd2, Kctd5, Srrm2, Mdn1, Ciart, Tomm20, Thumpd3, Trmt2a, Ranbp1,
Hinfp, Csnk1a1, Bmpr1a, Med17, G2e3, Pcdhgc3, Timmdc1, Ddx20, Zfp729a, Romo1, Rad23b, Nfs1, H2bc12, H2ac12, Flywch1, Cox18, C2cd2l, Abca3, Abca17, Tbc1d24, Srsf11, Lrrc40, Wdr77, Cherp, Atp5pb,
Ptcd1, Hspe1, Hspd1, H3c15, H3c14, H2ac19, H2ac18, Cpsf4, Scrib, Zfp87, Ddx59, Hnrnpd, Setx, Pum1, Cdk2
